# methyl-CpG binding

Organism: Canis lupus familiaris
Source: Gene Ontology annotations
Aspect: molecular function
Evidence codes: IBA biological aspect of ancestor; IEA electronic annotation

Binding to a methylated cytosine/guanine dinucleotide.

Genes annotated directly (2):
- CXXC5 (CXXC finger protein 5): enables, IBA; IEA
- CHTOP (chromatin target of PRMT1): enables, IBA; IEA

Genes annotated directly: enables, IEA (17):
- UHRF1 (ubiquitin like with PHD and ring finger domains 1)
- CDX2 (caudal type homeobox 2)
- DNMT1 (DNA methyltransferase 1)
- MBD1 (methyl-CpG binding domain protein 1)
- PRMT5 (protein arginine methyltransferase 5)
- ERH (ERH mRNA splicing and mitosis factor)
- TET3 (tet methylcytosine dioxygenase 3)
- PRMT1 (protein arginine methyltransferase 1)
- HOXB13 (homeobox B13)
- MBD3 (methyl-CpG binding domain protein 3)
- TET1 (tet methylcytosine dioxygenase 1)
- CXXC4 (CXXC finger protein 4)
- MECP2 (methyl-CpG binding protein 2)
- CDX1 (caudal type homeobox 1)
- MBD2 (methyl-CpG binding domain protein 2)
- ZBTB4 (zinc finger and BTB domain containing 4)
- LHX4 (LIM homeobox 4)

Identifier: GO:0008327
Parent terms: is a nucleotide binding; is a sequence-specific DNA binding
